# Pyramidal CA1 cell, Hippocampus

Organism: Mus musculus
Source: CellMarker 2.0
Tissue: Hippocampus
Condition: normal

Marker genes (4):
- Gria2 (glutamate receptor, ionotropic, AMPA2 (alpha 2)): experiment (PMID 34107264)
- Rasgrf1 (RAS protein-specific guanine nucleotide-releasing factor 1): experiment (PMID 34107264)
- Brd9 (bromodomain containing 9): experiment (PMID 34107264)
- Camkv (CaM kinase-like vesicle-associated): experiment (PMID 34107264)

Papers: Sublayer- and cell-type-specific neurodegenerative transcriptional trajectories in hippocampal sclerosis. Cell reports 2021 (PMID 34107264)
